# GLYR1 (glyoxylate reductase 1 homolog)

Organism: Homo sapiens
Source: ChEA3 tissue library, lung
Content: genes co-expressed with the factor in samples of this tissue

Co-expressed genes (300):
NPY1R, EPHB3, PPP1R1B, PRR27, SOX10, SPTSSB, FOXC1, UBN1, OXGR1, AQP5, RGL2, CLDN10, PRELID3BP4, CREB3L4, GLP1R, SOX8, CLPSL1, PRLR, FDCSP, OTX1, ERBB3, VTCN1, GRHL1, FAM3D, TDRD5,
ROPN1B, NDRG2, OR7E156P, DDR1, RP11-276H19.4, SFRP1, CALML5, PPP1R1A, HOXC12, CD24, ROPN1, BARX2, SLC5A8, MELTF, KRTAP21-1, SLC4A11, CES5AP1, KCNN4, CRACR2B, IL17RC, ALDH9A1, ELF5, LMO4, CMTR1, NET1,
EHF, PALMD, KCNS1, SLC12A2, CD164, PROM1, PHB1P4, TMEM123, PADI2, HOXC13, MTMR12, C6orf141, OR7E140P, RXRB, DSP, ELAPOR1, DSC2, BAG6, AP000344.4, VSIG10L, BNIP3P33, CRISPLD1, NPY5R, KRT33A, ATP1A1,
GNAS, DTNB, TTYH1, CLSTN1, ATL2, ATF6B, ATP6V0A4, GABRR1, DZIP1, PAIP1, KRT23, RTN4RL1, TLX1, IL17RE, FAIM2, PIAS3, VPS52, HIP1R, EPCAM, CHD3, ODAM, BASP1P1, GSTA3, PPM1L, OR7E149P,
PBX2, OR2B8, SLC5A1, ALDH3B2, ROGDI, SLC14A1, CHRM3, RP11-666A20.3, WWP2, SMTNL2, SERTAD4, VANGL2, TOMM20, S100A1, SPDEF, TRAF4, PLEKHB1, SOX13, OR7E115P, GALNT13, ITGA6, PTK7, FZD7, ILRUN, COL9A3,
ZPLD1, PERP, SELENOV, HMGB3P24, OR7E110P, SMARCD2, APP, AMOT, BRPF3, ITGA9, BEND7, APH1A, CILK1, HOXC11, NFIX, MGRN1, EHMT2, PRSS8, NECTIN4, RAVER2, SYT7, RANBP10, ATP9A, ZNF664, PATZ1,
ADCY6, LSM14B, KCNK5, PABPC1L2B, OR7E155P, PABPC1, PTTG1IP, CHRM1, PPL, SLC39A7, MIA, LHFPL1, RASGEF1C, TRIL, QPCT, EPHB4, ZIC1, C6orf89, PUM2, ALDH5A1, SH3BP4, MTCH1, PRRC2A, ATAT1, KRTAP5-10,
MBOAT1, EIF2A, CAMSAP3, SPACA4, TEAD3, ARFGAP3, ZNF679, SLC26A2, PHF10, RUSF1, KB-1269D1.8, S100B, OGFRL1, CTNNB1, RP11-674E16.1, GDPD5, GBA2, MPZL1, AKAP1, PRKD3, WDR6, ZBTB12, TAB2, PCMTD2, ARHGEF37,
RGP1, CSN2, PRP4K, EPHA7, IL17RD, DCTN1, ZBTB7B, ITPRID2, OR13E1P, CLDN8, TMTC4, MNMIP1, ZBTB22, C21orf140, MMUT, FBRS, CDC42BPG, DDAH2, TMEM132A, SKIC2, CREBBP, PLCH1, AC254560.1, RANBP9, CEACAM1,
ZIC4, PTPRF, AC006449.1, AC006449.2, PLXNB3, ST3GAL4, SH2B1, STK38L, DNAJA3, AC024937.6, VPS37C, NMRAL1, RING1, HEBP2, RP11-574M7.2, GJB6, CD46, ARF3, QARS, ACVR1B, RP11-459D22.1, RP11-258C19.4, ZNF768, ETV6, DDX39B,
SERP1, USP19, SHISA3, AMIGO1, DTX4, FAM8A1, SIRAL2, COMMD2, ARMCX2, PPP3R1, MIMS2, ARFGEF3, MSH5-SAPCD1, PCDHB10, RPS29P2, LAMP1, DCAF8, ZMYND11, GTF3C2, HMGCS1, RP4-816N1.8, FNBP1L, CT83, SLC35E2B, LRATD2,
CDK2AP1, HID1, MAGEF1, RTL10, CPAMD8, SLC25A29, TMEM8B, CYB561, SEC63, KAT2A, PEX5, PHF2, SCMH1, H6PD, PDE9A, RP11-295D4.7, PI4K2B, ID4, MIA-RAB4B, NUMA1, TATDN2, PITPNA, ZBTB42, RGS7BP, PDCD4
